loss of viability following cellular response to bleomycin
Schizosaccharomyces pombe, PomBase single-locus phenotype annotations

A cell population phenotype in which a smaller than normal proportion of cells in the population remains viable after exposure to bleomycin.

Identifier: FYPO:0006863
Synonyms: decreased viability following cellular response to bleomycin; loss of cell population viability following cellular response to bleomycin; loss of viability following bleomycin exposure
Parent terms: is a abnormal phenotype; is a cell population viability

Genes whose perturbation gives this phenotype (1):
- hus1 (checkpoint clamp complex protein Hus1): hus1delta (deletion, cell growth assay) PMID:9524127
